Organism: Homo sapiens
Source: Alliance of Genome Resources disease annotations
Evidence codes: IAGP association of genotype and phenotype; IEA electronic annotation

Associated genes (1):
- SLC9A6 (solute carrier family 9 member A6): implicated, IAGP | implicated via orthology, IEA based on Slc9a6 (Mmu)

Disease: Christianson syndrome
A syndromic X-linked intellectual disability characterized by microcephaly, impaired ocular movements, progressive severe global developmental delay, developmental regression, hypotonia, abnormal movements, and early-onset seizures of variable types that has material basis in mutation in hemizygous mutation in the SLC9A6 gene on chromosome Xq26.
Identifier: DOID:0060825
Synonyms: Angelman syndrome-like; Christianson type of X-linked syndromic intellectual developmental disorder; Mental Retardation, Microcephaly, Epilepsy, and Ataxia Syndrome; MRXSCH; syndromic X-linked intellectual developmental disorder, Christianson type; syndromic X-linked mental retardation, Christianson type
Parent terms: is a syndromic X-linked intellectual disability; is a X-linked dominant disease; is a microcephaly; is a ocular motility disease; is a epilepsy; is a Ataxia
